# nerve growth factor production (GO:0032902)

Organism: Homo sapiens
Source: miEAA, GO Annotations indirect mature

microRNAs (85):
- hsa-miR-103a-3p
- hsa-miR-107
- hsa-miR-1233-5p
- hsa-miR-1273h-5p
- hsa-miR-1285-3p
- hsa-miR-140-3p
- hsa-miR-148a-3p
- hsa-miR-148b-3p
- hsa-miR-149-3p
- hsa-miR-152-3p
- hsa-miR-15a-5p
- hsa-miR-15b-5p
- hsa-miR-16-5p
- hsa-miR-195-5p
- hsa-miR-219b-3p
- hsa-miR-24-3p
- hsa-miR-302c-3p
- hsa-miR-302f
- hsa-miR-30b-3p
- hsa-miR-3153
- hsa-miR-3187-3p
- hsa-miR-3187-5p
- hsa-miR-3190-5p
- hsa-miR-328-5p
- hsa-miR-331-3p
- hsa-miR-3652
- hsa-miR-3689a-3p
- hsa-miR-3689b-3p
- hsa-miR-3689c
- hsa-miR-424-5p
- hsa-miR-4253
- hsa-miR-4286
- hsa-miR-4292
- hsa-miR-4430
- hsa-miR-4435
- hsa-miR-4505
- hsa-miR-4529-5p
- hsa-miR-454-3p
- hsa-miR-4640-5p
- hsa-miR-4697-3p
- hsa-miR-4701-5p
- hsa-miR-4726-5p
- hsa-miR-4728-5p
- hsa-miR-4738-5p
- hsa-miR-4779
- hsa-miR-484
- hsa-miR-497-5p
- hsa-miR-5189-5p
- hsa-miR-520f-3p
- hsa-miR-548s
- hsa-miR-5787
- hsa-miR-588
- hsa-miR-6076
- hsa-miR-6089
- hsa-miR-612
- hsa-miR-615-3p
- hsa-miR-647
- hsa-miR-6508-3p
- hsa-miR-6721-5p
- hsa-miR-6731-5p
- hsa-miR-6733-5p
- hsa-miR-6739-5p
- hsa-miR-6756-5p
- hsa-miR-6758-5p
- hsa-miR-6766-5p
- hsa-miR-6778-5p
- hsa-miR-6779-5p
- hsa-miR-6780a-5p
- hsa-miR-6782-3p
- hsa-miR-6783-5p
- hsa-miR-6785-5p
- hsa-miR-6791-5p
- hsa-miR-6797-3p
- hsa-miR-6799-5p
- hsa-miR-6805-5p
- hsa-miR-6838-5p
- hsa-miR-6842-3p
- hsa-miR-6856-5p
- hsa-miR-6860
- hsa-miR-6862-5p
- hsa-miR-6883-5p
- hsa-miR-6885-5p
- hsa-miR-7106-5p
- hsa-miR-8085
- hsa-miR-939-3p
